Organism: Danio rerio
Source: ZFIN single-gene phenotypes, by affected structure or process
Aspect: biological process

Genes whose perturbation gives this phenotype (11):
- antxr2a (ANTXR cell adhesion molecule 2a): (disrupted) kca66Tg; kca6Tg + MO2-antxr2a ZDB-PUB-121206-29; (disrupted) WT + MO3-antxr2a ZDB-PUB-121206-29; (disrupted) kca66Tg; kca6Tg + MO3-antxr2a ZDB-PUB-121206-29; 1 more
- dctn2 (dynactin subunit 2): (disrupted) dctn2<jj50/jj50> (AB) ZDB-PUB-090814-9
- diaph2 (diaphanous related formin 2): (disrupted) WT + MO1-diaph2 ZDB-PUB-121206-29
- ift88 (intraflagellar transport 88 homolog): (process quality) ift88<tz288/tz288> ZDB-PUB-131108-24; (disrupted) WT + MO1-ift88 ZDB-PUB-110429-11
- odad3 (outer dynein arm docking complex subunit 3): (disrupted) WT + MO2-odad3 ZDB-PUB-131024-15
- prickle1a (prickle homolog 1a): (disrupted) WT + MO1-prickle1a ZDB-PUB-131024-15
- rack1 (receptor for activated C kinase 1): (disrupted) WT + MO3-rack1 ZDB-PUB-110131-13
- rhoab (ras homolog gene family, member Ab): (disrupted) WT + MO1-rhoab ZDB-PUB-121206-29; (disrupted) kca66Tg; kca6Tg + MO1-rhoab ZDB-PUB-121206-29
- scrib (scribble planar cell polarity protein): (decreased process quality) WT + MO1-scrib ZDB-PUB-110103-23; (decreased process quality) scrib<rw16/rw16> ZDB-PUB-110103-23
- vangl2 (VANGL planar cell polarity protein 2): (disrupted) AB + MO3-vangl2 ZDB-PUB-121210-8
- wtip (WT1 interacting protein): (disrupted) AB + MO2-wtip ZDB-PUB-121210-8

Phenotype: establishment of mitotic spindle orientation
A cell cycle process that sets the alignment of mitotic spindle relative to other cellular structures.
Identifier: GO:0000132
Synonyms: establishment of spindle orientation involved in mitotic cell cycle; mitotic spindle orientation; orienting of mitotic spindle
Parent terms: is a establishment of mitotic spindle localization; is a establishment of spindle orientation
